Organism: Mus musculus
Source: Gene Ontology annotations
Aspect: biological process
Evidence codes: IEA electronic annotation; IMP mutant phenotype; ISO sequence orthology; ISS sequence or structural similarity

Genes annotated directly (9):
- Appl2 (adaptor protein, phosphotyrosine interaction, PH domain and leucine zipper containing 2): involved in, IEA
- Appl1 (adaptor protein, phosphotyrosine interaction, PH domain and leucine zipper containing 1): involved in, IEA
- Mapk14 (mitogen-activated protein kinase 14): involved in, ISO
- Nos2 (nitric oxide synthase 2, inducible): involved in, ISS; IEA; ISO
- Alox5 (arachidonate 5-lipoxygenase): involved in, IMP PMID:28965882
- Trem2 (triggering receptor expressed on myeloid cells 2): involved in, IMP (part of cellular response to lipopolysaccharide; occurs in microglial cell) PMID:29663649
- Bap1 (Brca1 associated protein 1): acts upstream of or within, IMP PMID:26119930
- Per1 (period circadian clock 1): involved in, ISS; ISO
- Lep (leptin): involved in, ISS; IEA; ISO

Further genes annotated to more specific terms (68):
- Abcd1 (ATP-binding cassette, sub-family D member 1)
- Abcd2 (ATP-binding cassette, sub-family D member 2)
- Adcy7 (adenylate cyclase 7)
- Ankrd42 (ankyrin repeat domain 42)
- Apod (apolipoprotein D)
- Card9 (caspase recruitment domain family, member 9)
- Ccl7 (C-C motif chemokine ligand 7)
- Ccr1 (C-C motif chemokine receptor 1)
- Ccr1l1 (C-C motif chemokine receptor 1 like 1)
- Cd6 (CD6 antigen)
- Chid1 (chitinase domain containing 1)
- Chrna7 (cholinergic receptor, nicotinic, alpha polypeptide 7)
- Clec7a (C-type lectin domain family 7, member a)
- Cuedc2 (CUE domain containing 2)
- Ephb2 (Eph receptor B2)
- Extl3 (exostosin-like glycosyltransferase 3)
- Ezh2 (enhancer of zeste 2 polycomb repressive complex 2 subunit)
- F2 (coagulation factor II)
- Gbp5 (guanylate binding protein 5)
- Gpsm3 (G-protein signalling modulator 3 (AGS3-like, C. elegans))
- Hif1a (hypoxia inducible factor 1, alpha subunit)
- Hmox1 (heme oxygenase 1)
- Ikbkb (inhibitor of kappaB kinase beta)
- Il17a (interleukin 17A)
- Il17b (interleukin 17B)
- Il17c (interleukin 17C)
- Il17d (interleukin 17D)
- Il17f (interleukin 17F)
- Il17ra (interleukin 17 receptor A)
- Il17rb (interleukin 17 receptor B)
- Il17rc (interleukin 17 receptor C)
- Il17re (interleukin 17 receptor E)
- Il1r2 (interleukin 1 receptor, type II)
- Il33 (interleukin 33)
- Il6 (interleukin 6)
- Jak2 (Janus kinase 2)
- Kpna6 (karyopherin subunit alpha 6)
- Macir (macrophage immunometabolism regulator)
- Map3k7 (mitogen-activated protein kinase kinase kinase 7)
- Mapk9 (mitogen-activated protein kinase 9)
- Mefv (Mediterranean fever)
- Mir324 (microRNA 324)
- Myd88 (myeloid differentiation primary response gene 88)
- Nfkb1 (nuclear factor of kappa light polypeptide gene enhancer in B cells 1, p105)
- Nfkbia (nuclear factor of kappa light polypeptide gene enhancer in B cells inhibitor, alpha)
- Nlrc3 (NLR family, CARD domain containing 3)
- Nod2 (nucleotide-binding oligomerization domain containing 2)
- Pdcd4 (programmed cell death 4)
- Pla2g10 (phospholipase A2, group X)
- Pla2g3 (phospholipase A2, group III)
- Ppara (peroxisome proliferator activated receptor alpha)
- Prkca (protein kinase C, alpha)
- Ptpn6 (protein tyrosine phosphatase, non-receptor type 6)
- Pycard (PYD and CARD domain containing)
- Reg3a (regenerating islet-derived 3 alpha)
- Rela (Rela proto-oncogene, NFKB subunit)
- Sirpa (signal-regulatory protein alpha)
- Spink7 (serine peptidase inhibitor, Kazal type 7 (putative))
- Stat3 (signal transducer and activator of transcription 3)
- Tarm1 (T cell-interacting, activating receptor on myeloid cells 1)
- Ticam1 (TIR domain containing adaptor molecule 1)
- Tlr3 (toll-like receptor 3)
- Tlr4 (toll-like receptor 4)
- Tlr6 (toll-like receptor 6)
- Tnf (tumor necrosis factor)
- Xbp1 (X-box binding protein 1)
- Zc3h12a (zinc finger CCCH type containing 12A)
- Zfp36 (zinc finger protein 36)

GO term: regulation of cytokine production involved in inflammatory response
Any process that modulates the frequency, rate or extent of cytokine production involved in inflammatory response.
Identifier: GO:1900015
Parent terms: is a regulation of cytokine production
Regulates: regulates cytokine production involved in inflammatory response
Child terms with annotated genes: negative regulation of cytokine production involved in inflammatory response (38); positive regulation of cytokine production involved in inflammatory response (36)
